# Osteosarcoma

Organism: Homo sapiens
Source: miEAA, HMDD precursor

microRNAs (166):
hsa-mir-93 hsa-mir-133a-2 hsa-mir-1228 hsa-mir-335 hsa-mir-1281 hsa-mir-182 hsa-mir-675 hsa-mir-570 hsa-mir-27a hsa-mir-20a hsa-let-7g hsa-mir-205 hsa-mir-542 hsa-mir-652 hsa-mir-370 hsa-mir-590 hsa-mir-3928 hsa-mir-125a hsa-mir-152 hsa-mir-30a hsa-mir-126 hsa-mir-221 hsa-mir-1-1 hsa-mir-181a-2 hsa-mir-181a-1
hsa-mir-503 hsa-mir-328 hsa-mir-613 hsa-mir-200b hsa-mir-4695 hsa-mir-543 hsa-mir-224 hsa-mir-19b-1 hsa-mir-645 hsa-mir-140 hsa-mir-125b-1 hsa-mir-133a-1 hsa-mir-29b-1 hsa-mir-34a hsa-mir-191 hsa-mir-411 hsa-mir-132 hsa-let-7a-5p hsa-mir-642a hsa-mir-206 hsa-mir-155 hsa-mir-33a hsa-mir-21 hsa-mir-22 hsa-mir-181b-2
hsa-mir-323a hsa-mir-379 hsa-mir-302b hsa-mir-203a hsa-mir-30b hsa-mir-141 hsa-mir-486-1 hsa-mir-199a-1 hsa-mir-130b hsa-mir-524 hsa-mir-16-1 hsa-mir-302a hsa-mir-802 hsa-mir-204 hsa-mir-106b hsa-mir-323b hsa-mir-181d hsa-mir-143 hsa-mir-574 hsa-mir-519d hsa-mir-300 hsa-mir-2682 hsa-mir-1908 hsa-mir-33b hsa-mir-135b
hsa-mir-92a-1 hsa-mir-142 hsa-mir-23a hsa-mir-451a hsa-mir-193a hsa-mir-646 hsa-mir-1247 hsa-mir-326 hsa-mir-1253 hsa-mir-374a hsa-mir-122 hsa-mir-199a-2 hsa-mir-377 hsa-mir-146b hsa-mir-26b hsa-mir-1-2 hsa-mir-96 hsa-mir-32 hsa-mir-145 hsa-mir-16-2 hsa-mir-144 hsa-mir-539 hsa-mir-196b hsa-mir-181b-1 hsa-let-7d
hsa-mir-378b hsa-mir-661 hsa-mir-490 hsa-mir-125b-2 hsa-mir-100 hsa-mir-202 hsa-mir-223 hsa-mir-340 hsa-mir-137 hsa-mir-488 hsa-mir-454 hsa-mir-944 hsa-mir-195 hsa-mir-34b hsa-mir-210 hsa-mir-301a hsa-mir-192 hsa-mir-497 hsa-mir-133b hsa-mir-208b hsa-mir-18a hsa-mir-10b hsa-mir-586 hsa-mir-24-2 hsa-mir-410
hsa-mir-200c hsa-mir-381 hsa-mir-198 hsa-mir-409 hsa-mir-375 hsa-mir-127 hsa-mir-184 hsa-mir-15a hsa-mir-148a hsa-mir-17 hsa-mir-29c hsa-mir-217 hsa-mir-429 hsa-mir-106a hsa-mir-421 hsa-mir-107 hsa-mir-29b-2 hsa-mir-134 hsa-mir-19b-2 hsa-mir-664a hsa-mir-320a hsa-mir-3200 hsa-mir-431 hsa-mir-29a hsa-mir-1301
hsa-mir-214 hsa-mir-24-1 hsa-mir-432 hsa-mir-491 hsa-mir-19a hsa-mir-181c hsa-mir-212 hsa-mir-25 hsa-mir-183 hsa-mir-215 hsa-mir-382 hsa-mir-449a hsa-mir-34c hsa-mir-150 hsa-mir-378a hsa-mir-422a
